GO0071417 cellular response to organic nitrogen
Rattus norvegicus, miEAA, miRWalk GO mature

microRNAs (5):
rno-miR-30c-5p rno-miR-30e-5p rno-miR-30b-5p rno-miR-30a-5p rno-miR-30d-5p
